Organism: Homo sapiens
Source: miEAA, miRBase Cluster precursor

microRNAs (2):
hsa-mir-4267 hsa-mir-4436b-1

microRNA set: chr2 110069961 110086523
